Organism: Homo sapiens
Source: miEAA, NPInter mature

microRNAs (26):
hsa-miR-125b-2-3p, hsa-miR-1283, hsa-miR-1290, hsa-miR-1297, hsa-miR-140-3p, hsa-miR-141-3p, hsa-miR-187-3p, hsa-miR-200a-3p, hsa-miR-2054, hsa-miR-26a-2-3p, hsa-miR-26b-3p, hsa-miR-300, hsa-miR-3163, hsa-miR-3167, hsa-miR-374a-3p, hsa-miR-381-3p, hsa-miR-499a-3p, hsa-miR-513a-3p, hsa-miR-539-5p, hsa-miR-545-3p, hsa-miR-548j-5p, hsa-miR-548u, hsa-miR-559, hsa-miR-579-3p, hsa-miR-876-3p,
hsa-miR-944

microRNA set: TSPAN13
